supraoptic nucleus, left
Homo sapiens, Harmonizome dataset Allen Brain Atlas Adult Human Brain Tissue Gene Expression Profiles

Set type: tissue
Association: gene-tissue associations by differential expression of gene across tissues
Measurement: gene expression by microarray

High expression (1640):
TMEM255B, CLEC1A, USP10, CD55, MEST, ODAPH, ETNK1, ANGPT2, PYCR1, PTPRG, LOC100129361, FIGN, CAPRIN2, PCK1, SLC41A2, CNGA3, CCND3, ACSL5, SLC1A1, CEACAM1, LIPH, BCL6B, KLHL15, HSP90B1, DNAJB9,
LRRC17, IRAK3, FBXO42, FHL1, MYC, MYCT1, MIR3667HG, EIF4A3, POU3F2, ITIH2, HSPA5, GOLT1B, PPIB, ECE1, CLEC2B, MSR1, ADGRL4, PTBP3, EIF3M, IL3RA, TMTC3, SRGN, LINC01126, RBM3, SIM1,
STARD8, ARL5B, AEN, IMPDH2, APOBEC3F, SDF2L1, SLC5A4, HYOU1, EAF1, BTN3A3, AFAP1L1, NMB, ACYP1, IL18R1, HERPUD1, SLC2A3, SLC7A5, SERPINB9, SIK1, EMP1, A2M, GBP2, SERPINB6, CENPO, BTN3A2,
ROBO4, PDIA4, MFSD2A, FOXD1, FKBP2, B2M, CREM, FKBP11, HLA-H, CTSC, ERG, LINC00839, CYYR1, NOSTRIN, FOSL2, AVP, SESN3, ARFGEF3, DNAJB11, SDC2, FOXF2, SKAP1, CBR4, FLI1, CASP5,
TSPAN31, SEC61B, RB1, AKR1C3, BABAM2, CD274, CHMP1B, B3GNT8, CCRL2, CASP10, SSR1, ABCB1, CAVIN2, OLFM4, RABAC1, ABCG2, STAT5B, PRR15, HGF, PDCD5, MUC3B, RCC2, CITED1, KRTAP12-1, ETS1,
EMCN, NABP1, ASAH1, RCSD1, DEPDC4, NIBAN1, TENT5A, SEC23IP, GIMAP8, STARD3NL, ELL2, OSTCP2, BTN3A1, AXL, DDX60L, ASPN, PLXNA3, TMEM126B, SLC38A5, PRX, LMAN1, TLR4, MEDAG, SCGN, FLT1,
SLCO2B1, ITGA1, CALD1, PODXL, VEGFA, JUNB, LOC400750, ARF4, FOSB, PLXNC1, CAV1, KCNE4, PLA2G1B, ATF3, HYAL2, RRAS, TMED2, IL32, GNG11, TMX3, APOLD1, FOXC1, SSR2, MPEG1, HHEX,
RIPK2, TPT1, RPN1, EIF4A1, PHOX2A, GSC2, PGF, NMD3, CTSB, NID1, HLA-E, HLA-A, MANF, FXYD5, DAPL1, CASP4, LPAR6, SLC39A8, SURF4, SP140L, CD34, PTPRB, LOC388849, APLNR, SEC11C,
HLA-F, OSTC, CYTIP, SCYL2, PCBD2, SSR3, ERLEC1, DTX3L, PCSK1, MLEC, GAL, MCL1, TLE3, TOR1AIP2, KLF16, LRRFIP1, SAT1, CASTOR1, CHL1, ODAM, MED12L, DDAH2, P4HB, LEPR, EIF4A1P6,
DRAM1, SLC52A3, SUCO, SLFN11, COL1A2, SLIT3, AKR1C4, LINC-PINT, HLA-J, PLPP4, TRIM21, TXNDC15, MSRB3, MYLK2, AMMECR1, ADPRH, GEM, MCFD2, IKBIP, NUCB2, TGM2, KDELR2, FOXQ1, HIC1, FOXB2,
SLC16A6, TNFRSF10C, ZNF731P, STAB1, RDH10, CCDC141, ARHGAP45, CLIC1, SSR4, TCP11L1, HLA-C, NRARP, CD163, PRMT9, DCN, LPA, PABPC4L, EIF2B2, ITGA6, CLEC7A, COBLL1, SND1, ZNF593, OS9, CLEC14A,
ITGB1, GGT5, LY6K, PDIA3P1, DNAJC10, HLA-B, CMKLR1, SLC16A6P1, APOBEC3G, NFKBIA, TMED5, APOL6, PECAM1, COL25A1, ZNF165, NEDD9, TMED10, IFRD1, RPN2, RECQL, CCL5, CASP1, ADIRF, CD248, TRIM22,
TRIM5, PSME2, GBP4, TPT1P9, GAB3, KPNB1, HOXD11, FOXF1, ICAM2, ECSCR, NPAS4, ID3, HLA-K, CMKLR2, TBX2, FAM86C1P, COL3A1, STX11, SLC2A1, EIF2AK3, ZC3HAV1, TOR4A, ADAP2, BTG2, HLA-G,
ADCY7, RAMP2, CSF1R, PDIA3, SLC16A4, VSIG4, POU3F3, HM13, OR7G1, TFG, GIMAP4, LAMC1, ACE, MS4A4A, SIAH1, TMEM40, MIR4435-2HG, L1CAM, LAMC3, GZMA, MOB3A, CAAP1, ALG2, FICD, ST6GALNAC1,
CD247, ETV3, DOCK6, APRT, STAT1, PRRG4, CTSS, RBAKDN, XBP1, ZNF331, ZDBF2, TNPO1, INSYN2A, DUSP1, ID1, IL1R1, CCDC71L, PRKY, OTP, NSUN6, OSM, SPI1, RNF128, HSPA12B, HLA-DMB,
SAR1A, CD2, TBC1D22A, OXT, TBC1D8B, BMP6, JAG1, ZEB1, PTPRO, CLDN5, LYVE1, HLA-DPA1, FBLN5, ADRA1B, HERC2P2, PTH2, GADD45B, TMEM204, ADGRF5, FCGR2A, PRKX, LIG1, CHRDL1, CD276, KTN1-AS1,
MAPRE1, ADGRF5P2, GXYLT1, RNASEK, TIPARP, ADAM28, SH2B3, CYP1B1, SLC35F6, LOC729305, ZNF571, GIMAP7, TNKS, ESAM, PSME1, CFI, FZD4, PFKFB3, RGS1, CTTNBP2NL, COPG2, LFNG, GIMAP2, ZBTB11-AS1, CYSTM1,
LRIG1, TMEM196, GZMH, CEBPA, NFKBIZ, APOL3, BCL3, PDGFRB, ADRA1A, OSGIN2, RIOK1, OMD, CD74, CNST, LLPH, SUMF1, SPCS3, TRAM2-AS1, SOCS3, GNS, VAT1L, HLA-DMA, CDC50A, VCL, TAP1,
CD3G, NAMPT, LPP, CBLN4, DDX3X, OR7E156P, OSBPL3, G3BP1, MAP3K8, FAM114A1, S100A3, CREB3L2, OPRM1, CDV3, CARD6, BPGM, MYH15, LILRB1, DSC2, HLA-DQA1, CATSPER3, DDOST, SCGB3A1, ITGAX, NECTIN2,
HCST, ATP6V0E1, EPAS1, KDELR1, SAMD9, PTP4A1, ACP5, TNFRSF10A, CXCR4, KTN1, MS4A6E, TCN2, SH3BGRL3, TRAM1, SRPX2, EIF4EBP1, FBXO8, DEFB123, MTRR, ADAMTS1, CETP, CASS4, PAPSS2, KCTD10, C11orf96,
CLEC2D, UGT2B28, TRPC5, ERO1B, PIK3CG, ASB9, HLA-DPB1, HCP5, FYTTD1, SP140, KYNU, HSPB1, IFITM2, SPINK8, RUNX1, ANKRD37, LOC647030, GH2, PARP14, UTP20, AKR1C1, GCNT2, OR10W1, A4GALT, S100A4,
ESD, ECE2, TFEC, PDLIM4, GEN1, NID2, AOAH, PBDC1, DIPK2B, EDNRA, TMEM87B, TRIM34, SQOR, PRRX1, PHLDB2, HLA-DRB1, MS4A6A, CD93, EXOC1, CLCC1, ITPR3, OSMR, TMEM150A, MAFF, TNFRSF1A,
CPA4, BMP2K, ARHGAP15, TLR2, TGFBI, ZFAND5, ELAVL4, DNAJC1, TMEM9, CNN3, GIMAP1, RMDN1, SLC50A1, CYP2U1, PAPOLA, SERPINE1, NIPAL2, RAB29, SCARNA17, YBX3, PCNX4, SERPINB1, GDF15, WWTR1, OGN,
CMTM3, SERPINA3, SLC30A1, IZUMO2, AHNAK, CCL28, ASAP1, CDK4, ARHGAP31, PLCG2, PRXL2C, SFRP2, GORASP2, EBF3, SOX17, SLC44A2, GABRG3, PDIA5, CEACAM21, EIF2AK2, CYBB, GPR176, SPTY2D1, ACOX1, ATOH8,
YTHDF3, TAGLN2, OLFML2A, ZNF683, C17orf107, UGDH, ARRDC4, SRBD1, TXLNA, RHOJ, CD48, ITPRIPL2, BST2, HEYL, CD86, TXNDC17, ANTXR2, KLHL6, RAB20, ANO10, VRK1, ECM2, POLR1F, CYTOR, ZFP36,
HLA-DQA2, LUM, TXNRD1, TIE1, PHKB, ALG13, CMTM6, OSTCP1, DNASE1L3, CEBPD, JUN, GBP5, VENTX, EHD4, EPSTI1, SYT4, IFI16, ZNRD2, DARS1, SLC5A3, LRRC8C, H1-4, NAGA, INS, BHMT,
DPEP2, GBP3, GPR85, FOXL2, PRDM1, RNASE6, CSNK1A1P1, IL4R, C1S, MIR22HG, DCANP1, PTTG1IP, PTPRC, DERL2, FGR, NTMT2, VWA2, ARHGAP42, FKBP9P1, CHI3L2, ZNF548, ZNF366, CALY, MGST2, OR7E36P,
MSH5, TMEM69, PSMB8, GNG10, IFI30, GOLIM4, AGPAT5, TRIM38, TMEM88, DDX60, MFNG, CPED1, PRPS1L1, HES1, SFRP4, SH3TC1, COX7A2L, PRKD3, C1QTNF8, IER3, ANO6, TPM2, EBI3, SPX, RCC1,
NCBP2, GOLPH3, KCNA6, BHMT2, MYO1B, GSDMD, ATXN10, GFPT1, CD99, PLIN1, SLC22A4, RGS5, ASCC3, CD320, RHOC, GRN, MOV10, RHOBTB1, CYBA, TMOD3, CD69, DR1, B3GNT2, CTSZ, MASTL,
COPB2, PXDC1, TOB1, SAMD9L, MS4A7, SMCO4, PIGP, MYOZ1, FBXO2, ATF6, KPNA2, MALT1, EME2, SLC30A5, FMO3, TSPAN19, ENTPD1, F11R, IL4I1, GSTK1, FAM86C2P, TLR6, CCR5, NOL7, C1QTNF1,
SNX31, TAF10, PPP1R11, ZFAND3, FN1, GLTPD2, KRTAP19-2, UBE2J1, ERAP1, BMPR1A, PLCL1, C5AR1, SLC15A3, BCAP29, BCL2L13, FHL5, NMI, EMP2, ARSL, LGALS9C, YES1, PML, SRA1, STAT3, NCR2,
SHLD2, PLS1, MARVELD1, GNG12, UFM1, TM9SF1, CDNF, CXXC4, ADCY4, ID4, PLP2, FAM111A, PHF11, KCNQ1, CLEC17A, ANXA2R, AFDN, COLEC12, TMEM220, IFITM3, LINC00574, ARHGAP25, WDR77, ADCYAP1R1, IL10RA,
BCL2L11, MFSD1, PRTG, SAMHD1, FCGR2B, MRO, TMEM263, C7, RIMKLB, OR10A2, CDA, TSPAN3, PRM3, SKIL, PLPP5, C1orf54, APLP2, LOC149351, HDAC7, RPLP0, MEGF6, GNL3, POLR3G, TMED8, MFSD8,
MALL, GPC4, NPY2R, GNA13, CLCN3, SMG1P5, PABPC4, KATNAL1, CRISPLD1, DERL3, NR5A2, GPX8, NEK6, MMP14, GBP1, FOS, ABCC4, IGF2R, LILRB2, TRIB1, TH, SCN5A, TM4SF18, P3H2, SMIM30,
TGIF1, PNPLA6, CD109, TSPYL5, TMEM217, PSENEN, SRP54, CD38, LOXL1, TRDN, MNDA, KLRB1, TBC1D1, INSM2, BNIP2, TCTA, ELFN1, GALNT3, MOB1A, SLC2A5, IGFBP7, FBH1, SNX7, FGD3, TMEM255A,
RAB7A, BEND4, CALR, ARHGAP30, GARIN1B, CCNH, BTN2A3P, CNN2, ADAM12, WLS, RASIP1, IFITM4P, KIF26A, PLAC9, JMJD1C-AS1, MAP7D3, WDR44, RFX4, IL15RA, LIX1, ELAPOR1, IL7R, TLR1, C1R, AQP4-AS1,
ZC3H12A, SNRPF, IFI44, SLC9A9, SNED1, MXRA8, SYNPO2, SS18, ELMOD2, PLSCR1, EIF4A1P4, SPRYD4, DTNA, CXCL2, IFITM1, SLPI, DERL1, EOGT, ARMCX1, DDR2, VWF, CSF2RA, CISD2, SIPA1, GSAP,
CCDC152, TMBIM6, UST, LIMS3, TMIE, LGALS3, SLC30A6, SRP19, PALLD, ERAP2, PARM1, OSTM1, S100A2, PTBP1, PPP1R13L, SKIC3, SEC31A, OGFOD3, UBALD2, DHX40, PHYHD1, UFD1, MARVELD2, PLSCR4, LOC100131294,
CYP24A1, RAB13, GIMAP5, BMF, CD58, KCNK17, EXOC5, CD27, STT3A, KCTD20, PIM1, MDFIC, GPR132, TGFBR3, DMGDH, H2AC20, ACSM5, MYDGF, SLC3A2, KRTAP5-8, TMF1, NUB1, MECOM, TCEAL9, DYRK3,
TMEM135, CFHR3, SLC35F5, CP, RLIM, SLC67A2, ACVR1, PARP9, UBA7, EEF1A1P12, CCNK, DSE, FKBP9, TLR3, PNP, IQGAP2, SAPCD1, ST13, MRPL17, CD68, GMFG, SOAT1, DENND2D, TRIM69, MBNL3,
ABHD15, RNF19A, AEBP1, RIGI, WDR48, LILRB3, IFT20, AK3, TGFBR2, CSRP2, GART, XIAP, PLA1A, TUBB1, LOC100132062, NONO, ANTXR1, JMJD4, SYK, ADCY3, CCNC, PALMD, JRKL, DNAJC24, MRC1,
RCBTB2, SPACA9, SLC38A2, GALR3, TJP2, LY96, SALL4, LOC646517, SHE, FGD6, ECEL1, THBS1, UCK2, C1QC, DMAC2L, ENPP1, DIRC1, TMEM107, IFIT3, PAWR, FBXO30, MAPK1IP1L, SLC25A39, MYO1F, CD164,
LIMS1, ADIPOR1, MORF4L2, FCGRT, OCIAD1, RNF217, CMTM8, TCF3, CCL2, DDX3Y, HLA-DRB3, SLC7A11, HCLS1, EHD2, BIRC2, NUDT19, S100A6, TCEAL8, RHBDF2, GPR183, CHRM4, MYADM, CKAP4, CRCT1, APEX1,
ERP29, PSMG2, PCDH8, SIAH3, CHAC2, NXN, HIPK3, CARD8, HBA2, S100A16, PLEKHF2, UBA52, OSBP, POGLUT1, SOCS4, SLC4A11, H2AC12, IL13RA1, FYB1, ASTN2, TNFRSF19, CFH, SERTAD1, PLAUR, BLNK,
LOC728673, LARP7, PAM, PLEKHA4, MIDN, DLL1, CDC14A, IQCK, ADPGK, DOCK8, NEK1, FOXN3-AS1, MARCO, DENND2C, FAM91A1, CRLF3, TBX3, SLC12A4, SLC19A3, SCML1, MSN, C1RL, VEGFB, LOC100128164, CD63,
RAB10, MPHOSPH10, FAIM, SP100, ADAMTS9, CXCL1, LAMB2, PROM1, GGTA1P, COL1A1, TGFB1, CES5A, CPT1A, CRYBG1, PGGT1B, ICAM1, RAC2, AVEN, HEY2, C4A, GOLM2, DUT, GOLPH3L, HMCN1, CFAP300,
IFI6, COMTD1, KLF4, KLK4, PDIA6, PABPC1, PPP2R1B, TGFBR1, SLC17A5, ZNF804A, TMC8, PBLD, RPP40, MVP, CDKN1A, CYP4F12, SLC7A1, UBE2D3, TRIM27, INGX, SFTPB, PRELID3B, BGN, CAPSL, UACA,
IER2, CELF6, TYMS, TMED3, RBBP8, TLCD2, BUB3, PCSK4, LOC100190986, NWD2, SDE2, SCN9A, CRIPTO3, SLC25A21, PLCE1, HLA-DRA, COL6A2, NOTCH3, TXNRD3, SUMF2, ACVRL1, DEUP1, H2AC6, CYTH4, FBLN2,
LMNA, SGPP1, RAPH1, SPICE1, SPC25, F5, HNMT, ARHGAP27P1, NR4A1, KCNB2, EZR, KLF2, MASP1, LRRC1, PLAAT4, P4HA2, SNX2, FGL2, NELFE, HK2, RSL24D1, SLC52A2, ANXA1, SAXO6, ITPR2,
GATAD2A, GPR34, ITGA3, RASAL3, UBA6, GEMIN5, RAB11FIP1, CIRBP-AS1, ELP2, CPNE3, CD3D, APOL1, DHRS2, SMAD2, PTPRE, TFPI2, IFIH1, TSPAN11, SLC43A3, CYP4X1, LOC100049716, ORMDL2, ABI3BP, SCN3A, IL17RD,
LINC02716, PARP12, IL27, PRSS36, NPR2, ARCN1, PSMB10, USP36, ZFAND6, TTN, TNC, TANK, COL21A1, ANKRD55, ZNF646, KCNE3, IKZF1, TIMP3, CDC16, OGFOD1, ANO5, CLEC9A, HLA-L, TRAF3IP2, PTPN6,
EPS8, LAPTM4A, DCLK2, BLOC1S6, GALT, HLA-DRB4, GPER1, NET1, PPIF, B3GNT5, NKAIN4, C2orf81, RUFY3, ATP2C1, NOCT, COX4I2, F13A1, DNAAF19, CEACAM22P, LRRC34, CHRFAM7A, ABRAXAS1, CD46, PGGHG, LOC729839,
ZNF217, CALCB, PMAIP1, SPMIP8, HBA1, NLRP1, SERPING1, HLA-DOA, MLKL, CYB561, POGLUT3, MAT2A, MARCHF7, TMEM45B, CSRNP1, ISLR, TXNIP, ADGRG2, RADX, RNF216P1, TTC22, PFKFB2, NKG7, EMP3, FZD6,
CAVIN3, OFD1, LOC100129034, OAS3, SLC18B1, TRIM6, RNF19B, ODAD2, TNFRSF10B, AK7, MCHR1, SNX16, PTPRU, ARHGDIB, LOC646903, FGFBP2, ITGBL1, ROCK1, ARID5A, SNTB1, FAH, MTHFD2, BLOC1S5, LRP8, GADD45A,
OAS2, TBX1, ZNF10, ABCC9, OR7E24, INPP5D, TM7SF2, NEDD1, DNAJC3, TOM1L1, IQUB, SERP1, LRRC32, ZDHHC12, PNRC2, TDRP, CASP7, ATP8B3, TSN, SUSD1, SLC33A1, GRHL3, HIGD2B, SH3BGRL, PTGFR,
H3C4, CD81, STRAP, C9orf153, COPB1, H2BC9, PSMD8, TIPE2, ACTL10, AIG1, FAS, P2RY14, FCGR1BP, KANK3, OSCAR, FAM194C, PAICS, RCN3, STXBP5, CTSO, CDRT4, HEG1, APPL2, WASHC3, VIM,
AZIN1, ATP10A, BTG3, CHST14, TMEM243, KLF7, NEDD4, PNPLA8, FUOM, HLA-DQB2, GIMAP6, SLC22A13, DDX52, ZNF558, CASC2, DISP1, MIR1915HG, CD44, CCDC102B, CAPN2, RNF135, BATF2, REEP1, GFAP, GPR19,
TMEM114, CHST2, SEC11A, CTSH, OR51S1, ZNF516, CD4, WARS1, FLJ44635, MAP3K2, C9orf85, IFIT1, APLF, GMDS, MCUB, BBS5, FMO1, ORAI1, CGAS, CCDC80, C16orf82, MESD, ST13P18, OTULINL, ABHD4,
WDR35, PTPRN2, EIF4EBP2, CPSF7, XRCC6P5, CLCN1, FAM107A, RNF7, CCN2, ECI2, BZW1, CDS2, EEF2KMT, CENPL, SLCO4A1, LOC729603, SRY, WDR49, GBP6, GJA8, SLC49A4, CBL, H2BC13, SARAF, RASL12,
TMEM45A, ACOT9, MFRP, IGF2, APTX, ASIP, NRAS, PPBP, CLGN, ITGB4, ETFRF1, TMEM164, SORBS1, FGF4, ARL1, JAK3, TESMIN, MCC, HIGD1B, IL6ST, FPR1, ERICH2, PINLYP, OR14A16, ARFIP1,
TXLNB, SCIN, KLHL41, TMEM17, SWAP70, CEBPB, PLEKHG2, LINC00926, TYROBP, TARP, DEGS1, UGT2A1, MFAP4, LEPROT, CTTN, IL13RA2, MPZL1, CCDC158, LOC100133211, PLEC, HBEGF, TMEM231, MYD88, FADS1, ELF4,
EBPL, GARS1, IQCH, SIGMAR1, HBP1, IGSF6, FRMPD3, CRYZ, APOBEC3D, HMBOX1, GEMIN6, DEF6, IFT27, GSTM5, MIS18BP1, OR6N1, RAP1B, ANKHD1-EIF4EBP3, OPTN, ATL3, SERPINH1, TPP1, LAPTM5, XAF1, RNF144B,
JCHAIN, STXBP4, AIF1, CXCL16, WNT7B, SHFL, STK40, NR4A3, SELPLG, PI4K2B, OR2M3, GOLM1, EFNB1, THEM4, LACTB, RAMAC, TNFSF13B, DNAJC13, AGT, SHC1, GATA2, MAN2B1, HAVCR2, STOM, HSPB8,
LPAR4, STAT4, FLNA, SERPINB8, EML4, VCP, GSPT2, MXRA5, OR5M9, TPT1P4, LINC01249, DAP, RND3, ATP6V0E2-AS1, OGFRL1, AAGAB, CPD, UBE2E1, DOK5, IFT56, TMEM95, KLHDC10, H2BC17, STGC3, HADHA,
SPACA3, CCDC122, ZNF449, JAM2, PERP, APH1B, SLC66A3, SMARCA5, CH25H, IMMP2L, CD302, ATOH7, RAB39A, WDR19, CD151, CAV2, CDKN3, NEBL-AS1, ZNF396, TET2, ANG, MEI1, UBD, PCYOX1, PTPN21,
ARHGEF6, S1PR1, SLC26A2, SEC63, IRF2BPL, KRTCAP2, FOXP2, PHYH, NDFIP1, MILR1, NT5C2, AQP1, MMGT1, RRAS2, ACLY
